Organism: Mus musculus
Source: miEAA, miRBase Seed family mature

microRNAs (2):
- mmu-miR-7679-3p
- mmu-miR-8116

microRNA set: AGGAUCC
